GO term: regulation of mRNA export from nucleus
Species: Drosophila melanogaster
Database: Gene Ontology annotations
Description: Any process that modulates the frequency, rate or extent of the directed movement of mRNA from the nucleus to the cytoplasm.
Identifier: GO:0010793
Parent terms: is a regulation of RNA export from nucleus; is a regulation of ribonucleoprotein complex localization
Regulates: regulates mRNA export from nucleus
Aspect: biological process
Evidence codes: IMP mutant phenotype

Genes annotated directly (1):
- ZC3H3 (ZC3H3): involved in, IMP PMID:19364924
